Compound: bisacodyl
Species: Homo sapiens
Database: DSigDB
Evidence: approved drug, ChEMBL activity

Targets (3):
- CYP3A4 (cytochrome P450 family 3 subfamily A member 4): Potency 12589.3 nM
- GPR55 (G protein-coupled receptor 55): IC50 908.43 nM
- TSHR (thyroid stimulating hormone receptor): Potency 1258.9 nM; Potency 2511.9 nM
